Relations of Homo sapiens LRPPRC in curated interaction databases, through Pathway Commons (part 2 of 2)

LRPPRC interacts with MRPL27 (BioGRID) [PMID 32877691]; MRPL28 (BioGRID) [PMID 32877691]; MRPL3 (BioGRID) [PMID 32877691]; MRPL37 (BioGRID) [PMID 32877691]; MRPL38 (BioGRID) [PMID 32877691]; MRPL39 (BioGRID) [PMID 32877691]; MRPL4 (BioGRID) [PMID 32877691]; MRPL40 (BioGRID) [PMID 32877691]; MRPL41 (BioGRID) [PMID 32877691]; MRPL42 (BioGRID) [PMID 32877691]; MRPL43 (BioGRID) [PMID 32877691]; MRPL44 (BioGRID) [PMID 32877691]; MRPL45 (BioGRID) [PMID 32877691]; MRPL46 (BioGRID) [PMID 32877691]; MRPL47 (BioGRID) [PMID 32877691]; MRPL48 (BioGRID) [PMID 32877691]; MRPL49 (BioGRID) [PMID 32877691]; MRPL50 (BioGRID) [PMID 32877691]; MRPL52 (BioGRID) [PMID 32877691]; MRPL53 (BioGRID) [PMID 32877691]; MRPL58 (IntAct/BioGRID) [PMID 20186120, 26496610, 32877691]; MRPL9 (BioGRID) [PMID 32877691]; MRPS10 (BioGRID) [PMID 32877691]; MRPS11 (BioGRID) [PMID 32877691]; MRPS12 (BioGRID) [PMID 32877691].
LRPPRC interacts with MRPS14 (BioGRID) [PMID 32877691]; MRPS16 (BioGRID) [PMID 32877691]; MRPS17 (BioGRID) [PMID 32877691]; MRPS18A (BioGRID) [PMID 32877691]; MRPS18B (BioGRID) [PMID 32877691]; MRPS18C (BioGRID) [PMID 32877691]; MRPS2 (BioGRID) [PMID 32877691]; MRPS21 (BioGRID) [PMID 32877691]; MRPS22 (BioGRID) [PMID 32877691]; MRPS23 (BioGRID) [PMID 32877691]; MRPS24 (BioGRID) [PMID 32877691]; MRPS25 (BioGRID) [PMID 32877691]; MRPS26 (BioGRID) [PMID 32877691]; MRPS27 (BioGRID) [PMID 32877691]; MRPS28 (BioGRID) [PMID 32877691]; MRPS30 (BioGRID) [PMID 32877691]; MRPS31 (BioGRID) [PMID 32877691]; MRPS33 (BioGRID) [PMID 32877691]; MRPS34 (BioGRID) [PMID 32877691]; MRPS35 (BioGRID) [PMID 22939629, 32877691]; MRPS5 (BioGRID) [PMID 32877691]; MRPS6 (BioGRID) [PMID 32877691]; MRPS7 (BioGRID) [PMID 32877691]; MRPS9 (BioGRID) [PMID 32877691]; MRRF (BioGRID) [PMID 32877691].
LRPPRC interacts with MTA2 (IntAct/BioGRID) [PMID 31980649]; MTERF3 (IntAct/BioGRID) [PMID 28892042, 32877691]; MTERF4 (IntAct) [PMID 28892042]; MTFMT (BioGRID) [PMID 32877691]; MTG1 (BioGRID) [PMID 32877691]; MTG2 (IntAct/BioGRID) [PMID 28892042, 32877691]; MTHFD1L (IntAct/BioGRID) [PMID 26496610, 32877691]; MTIF2 (BioGRID/HPRD) [PMID 14743216, 32877691, 35831314]; MTIF3 (BioGRID) [PMID 32877691]; MTNAP1 (BioGRID) [PMID 32877691]; MTPAP (BioGRID) [PMID 32877691]; MTRES1 (BioGRID) [PMID 32877691]; MTRF1 (BioGRID) [PMID 32877691]; MTRF1L (BioGRID) [PMID 32877691]; MTRFR (BioGRID) [PMID 32877691]; MYC (IntAct/BioGRID) [PMID 17314511, 17353931, 21150319, 29467282, 35013218, 36424410]; MYCN (BioGRID) [PMID 18488021, 35013218]; MYH9 (BioGRID) [PMID 35831314]; MYL12A (IntAct/BioGRID) [PMID 15047060, 35831314]; MYL6 (IntAct) [PMID 15047060]; NAA38 (BioGRID) [PMID 26344197]; NAP1L1 (IntAct) [PMID 24502978]; NAPA (IntAct/BioGRID) [PMID 28877994, 35831314]; NAPG (IntAct) [PMID 28877994]; NBR1 (BioGRID) [PMID 33545068].
LRPPRC interacts with NCAPD2 (BioGRID) [PMID 35831314]; NCAPG (BioGRID) [PMID 35831314]; NCAPH (BioGRID) [PMID 35831314]; NCBP1 (IntAct/BioGRID) [PMID 32960270, 35831314]; NCBP3 (IntAct) [PMID 32960270]; NCL (IntAct) [PMID 15047060]; NDUFA12 (BioGRID) [PMID 32877691]; NDUFA2 (BioGRID) [PMID 32877691]; NDUFA5 (BioGRID) [PMID 32877691]; NDUFA6 (BioGRID) [PMID 32877691]; NDUFA7 (BioGRID) [PMID 32877691]; NDUFA9 (BioGRID) [PMID 31536960, 32877691]; NDUFAB1 (IntAct) [PMID 28892042]; NDUFAF1 (BioGRID) [PMID 32877691]; NDUFAF2 (BioGRID) [PMID 32877691]; NDUFAF3 (BioGRID) [PMID 32877691]; NDUFAF4 (BioGRID) [PMID 32877691]; NDUFAF7 (BioGRID) [PMID 32877691]; NDUFS1 (BioGRID) [PMID 31536960, 32877691]; NDUFS2 (BioGRID) [PMID 31536960, 32877691]; NDUFS3 (BioGRID) [PMID 31536960, 32877691]; NDUFS4 (BioGRID) [PMID 32877691]; NDUFS6 (BioGRID) [PMID 32877691]; NDUFS7 (BioGRID) [PMID 31536960, 32877691]; NDUFS8 (BioGRID) [PMID 31536960, 32877691].
LRPPRC interacts with NDUFV1 (BioGRID) [PMID 31536960, 32877691]; NDUFV2 (BioGRID) [PMID 31536960, 32877691]; NDUFV3 (BioGRID) [PMID 32877691]; NEK6 (IntAct/BioGRID) [PMID 17353931]; NFKB1 (IntAct/BioGRID/HPRD) [PMID 14743216, 25609649, 27609421, 35831314]; NFKB2 (BioGRID/HPRD) [PMID 14743216, 35831314]; NFKBIB (IntAct/DIP/BioGRID/HPRD) [PMID 14743216, 35831314]; NFS1 (BioGRID) [PMID 32877691]; NFX1 (BioGRID) [PMID 31059266]; NGB (BioGRID) [PMID 31405213]; NGRN (BioGRID) [PMID 32877691]; NINL (BioGRID) [PMID 26485645]; NIPSNAP1 (BioGRID) [PMID 31536960, 32877691]; NLGN1 (IntAct) [PMID 24502978]; NME4 (BioGRID) [PMID 32877691]; NNT (BioGRID) [PMID 31536960, 32877691]; NOA1 (IntAct) [PMID 28892042]; NOLC1 (IntAct) [PMID 24502978]; NPM1 (IntAct) [PMID 15047060, 24502978]; NR2C2 (BioGRID) [PMID 30463901]; NR3C1 (BioGRID) [PMID 35124280]; NRBP1 (BioGRID) [PMID 35831314]; NSUN4 (IntAct) [PMID 28892042]; NSUN5P2 (IntAct) [PMID 24502978]; NT5DC2 (BioGRID) [PMID 32877691].
LRPPRC interacts with NTRK1 (BioGRID) [PMID 25921289]; NUDCD2 (BioGRID) [PMID 32665550]; NUP205 (IntAct) [PMID 24502978]; NXF1 (BioGRID) [PMID 22658674]; OGDH (IntAct/BioGRID) [PMID 28892042, 32877691]; OTC (BioGRID) [PMID 32877691]; OXA1L (BioGRID) [PMID 32877691]; P4HA1 (BioGRID) [PMID 31536960]; PABPC1 (BioGRID) [PMID 35831314]; PABPC4 (BioGRID) [PMID 35271311]; PAK4 (IntAct) [PMID 29100370]; PAM16 (BioGRID) [PMID 32877691]; PARL (IntAct/BioGRID) [PMID 31617661]; PARS2 (BioGRID) [PMID 31536960]; PDCD2 (HPRD) [PMID 14743216]; PDHA1 (IntAct/BioGRID) [PMID 28892042, 29128334, 32877691, 34079125]; PDHB (IntAct) [PMID 28892042]; PDHX (BioGRID) [PMID 31536960]; PDK1 (IntAct/BioGRID) [PMID 28892042, 29568061, 32877691]; PDK2 (IntAct) [PMID 28892042]; PDK3 (IntAct/BioGRID) [PMID 28892042, 32877691]; PDPK1 (IntAct/BioGRID) [PMID 31980649]; PDPR (BioGRID) [PMID 32877691]; PER2 (BioGRID) [PMID 35122331]; PEX14 (IntAct/BioGRID) [PMID 21525035].
LRPPRC interacts with PEX3 (BioGRID) [PMID 34079125]; PHACTR3 (IntAct/BioGRID) [PMID 28330616]; PHB1 (IntAct/BioGRID) [PMID 15047060, 27025967]; PHB2 (BioGRID) [PMID 34079125]; PHGDH (IntAct) [PMID 28877994]; PHLDA3 (IntAct/BioGRID) [PMID 17353931]; PIH1D1 (BioGRID) [PMID 28515276]; PIK3R1 (BioGRID) [PMID 26839216]; PINK1 (BioGRID) [PMID 31300519]; PLEKHA4 (BioGRID) [PMID 31091453]; PLEKHA7 (IntAct) [PMID 28877994]; PMPCA (BioGRID) [PMID 32877691]; PMPCB (BioGRID) [PMID 32877691]; PNKD (BioGRID) [PMID 33961781]; PNMA8A (BioGRID) [PMID 33961781]; PNPT1 (BioGRID) [PMID 32877691]; POLDIP2 (BioGRID) [PMID 32877691]; POLG (BioGRID) [PMID 32877691]; POLR1A (BioGRID) [PMID 35831314]; POLR1B (BioGRID/HPRD) [PMID 14743216, 35831314]; POLR1D (HPRD) [PMID 14743216]; POLR1E (BioGRID/HPRD) [PMID 14743216, 35831314]; POLR1G (BioGRID/HPRD) [PMID 14743216, 35831314]; POLR2H (BioGRID/HPRD) [PMID 14743216, 35831314]; POLR2L (HPRD) [PMID 14743216].
LRPPRC interacts with POLRMT (IntAct/BioGRID) [PMID 28892042, 32877691]; POMK (IntAct/BioGRID) [PMID 32707033]; PON2 (BioGRID) [PMID 31536960]; POR (BioGRID) [PMID 31536960]; PPA2 (BioGRID) [PMID 32877691]; PPARG (BioGRID) [PMID 30699358]; PPARGC1A (IntAct/BioGRID) [PMID 17050673]; PPEF1 (IntAct/BioGRID) [PMID 28330616]; PPIE (BioGRID) [PMID 27684187]; PPIF (BioGRID) [PMID 32877691]; PPP1CA (IntAct) [PMID 25593058]; PPP1R3D (BioGRID) [PMID 35831314]; PPP2CA (BioGRID) [PMID 35831314]; PPP2R1A (BioGRID) [PMID 35831314]; PPP2R2A (BioGRID) [PMID 35831314]; PPP2R5E (BioGRID) [PMID 35831314]; PPP6C (BioGRID) [PMID 27684187]; PPT1 (BioGRID) [PMID 26217791]; PRC1 (BioGRID) [PMID 31586073]; PRKAR2A (BioGRID) [PMID 35831314]; PRKCI (BioGRID) [PMID 35831314]; PRKCZ (IntAct/BioGRID) [PMID 32707033]; PRKDC (IntAct) [PMID 24502978]; PRKN (BioGRID) [PMID 24244333, 24722279, 35256949, 35509820]; PRMT1 (BioGRID) [PMID 34728620, 35831314].
LRPPRC interacts with PRMT5 (BioGRID) [PMID 35831314]; PRORP (BioGRID) [PMID 32877691]; PRPF4 (BioGRID) [PMID 35831314]; PRPF40A (BioGRID) [PMID 15456888]; PSMA1 (BioGRID) [PMID 35831314]; PSMB7 (BioGRID) [PMID 35831314]; PSMC1 (BioGRID) [PMID 35831314]; PSMC2 (BioGRID) [PMID 35831314]; PSMC3 (BioGRID) [PMID 35831314]; PSMC5 (BioGRID) [PMID 35831314]; PSMC6 (BioGRID) [PMID 35831314]; PSMD1 (BioGRID) [PMID 35831314]; PSMD10 (BioGRID) [PMID 35831314]; PSMD11 (BioGRID) [PMID 35831314]; PSMD12 (BioGRID) [PMID 35831314]; PSMD13 (BioGRID) [PMID 35831314]; PSMD14 (BioGRID) [PMID 35831314, 36328147]; PSMD2 (BioGRID) [PMID 35831314]; PSMD3 (BioGRID) [PMID 35831314]; PSMD6 (BioGRID) [PMID 35831314]; PTCD1 (IntAct) [PMID 28892042]; PTCD3 (BioGRID) [PMID 32877691]; PTEN (BioGRID) [PMID 31685992]; PTGES3 (BioGRID) [PMID 35271311]; PTP4A3 (IntAct/BioGRID) [PMID 17353931, 28675297].
LRPPRC interacts with PTPMT1 (BioGRID) [PMID 28675297]; PTPN11 (BioGRID) [PMID 28675297]; PTPN2 (BioGRID) [PMID 28675297]; PTPN3 (BioGRID) [PMID 28675297]; PTPN7 (BioGRID) [PMID 28675297]; PTPRN2 (BioGRID) [PMID 28675297]; PTPRR (IntAct/BioGRID) [PMID 31980649]; PUS1 (BioGRID) [PMID 32877691]; PWP2 (IntAct) [PMID 24502978]; PYCR1 (BioGRID) [PMID 32877691]; PYCR2 (BioGRID) [PMID 32877691]; QRSL1 (BioGRID) [PMID 32877691]; RAB1A (IntAct/BioGRID) [PMID 24502978, 26344197]; RAB5IF (BioGRID) [PMID 31536960]; RAB7A (IntAct/BioGRID) [PMID 26496610]; RAC1 (IntAct/BioGRID) [PMID 27173435]; RACK1 (IntAct) [PMID 15047060]; RAD18 (BioGRID) [PMID 27377895]; RAD21 (BioGRID) [PMID 22145905]; RALY (IntAct) [PMID 24502978]; RALYL (IntAct) [PMID 24502978]; RAN (IntAct) [PMID 15047060]; RARS1 (BioGRID) [PMID 31536960, 35831314]; RASAL2 (HPRD) [PMID 14743216]; RBBP4 (BioGRID) [PMID 35831314].
LRPPRC interacts with RBBP7 (BioGRID) [PMID 35831314]; RBM45 (IntAct/BioGRID) [PMID 26979993]; RBMX (BioGRID) [PMID 32877691]; RC3H1 (BioGRID) [PMID 30209976]; RC3H2 (BioGRID) [PMID 30209976]; RCC1L (BioGRID) [PMID 32877691]; RCN2 (BioGRID) [PMID 31536960]; RECQL4 (BioGRID) [PMID 29229926]; REL (BioGRID/HPRD) [PMID 14743216, 35831314]; RELA (BioGRID/HPRD) [PMID 14743216, 35831314]; RHOG (BioGRID) [PMID 31871319]; RIC1 (IntAct) [PMID 24502978]; RIGI (BioGRID) [PMID 32513696]; RIN3 (IntAct/BioGRID) [PMID 32552912]; RMND1 (BioGRID) [PMID 32877691]; RNF146 (IntAct) [PMID 21799911]; RNF2 (BioGRID) [PMID 24457600]; RNF8 (BioGRID) [PMID 35831895]; RNGTT (BioGRID) [PMID 28675297]; RNH1 (BioGRID) [PMID 35831314]; RO60 (BioGRID) [PMID 35831314]; RPAP3 (BioGRID) [PMID 35831314]; RPL11 (IntAct) [PMID 15047060]; RPL18 (IntAct) [PMID 15047060]; RPL22 (IntAct) [PMID 15047060].
LRPPRC interacts with RPL7 (IntAct) [PMID 15047060]; RPL7A (IntAct) [PMID 15047060]; RPLP0 (IntAct) [PMID 15047060]; RPLP1 (IntAct) [PMID 15047060]; RPN1 (IntAct) [PMID 28877994]; RPRD1B (IntAct) [PMID 28877994]; RPS10 (IntAct/BioGRID) [PMID 15047060, 35831314]; RPS12 (IntAct) [PMID 15047060]; RPS13 (IntAct) [PMID 15047060]; RPS18 (IntAct) [PMID 15047060]; RPS19 (IntAct) [PMID 15047060]; RPS24 (IntAct) [PMID 15047060]; RPS27A (IntAct) [PMID 24502978]; RPS3A (IntAct) [PMID 15047060]; RPS4X (IntAct) [PMID 15047060]; RPS6KB2 (BioGRID) [PMID 25324306]; RPS7 (IntAct) [PMID 15047060]; RPS8 (IntAct) [PMID 15047060]; RPS9 (IntAct) [PMID 15047060]; RPSA (IntAct) [PMID 15047060, 28877994]; RPUSD3 (BioGRID) [PMID 32877691]; RPUSD4 (BioGRID) [PMID 32877691]; RRBP1 (IntAct) [PMID 28877994]; RSPRY1 (IntAct) [PMID 28877994]; RTN4IP1 (BioGRID) [PMID 32877691].
LRPPRC interacts with RUFY1 (BioGRID) [PMID 36282215]; RUVBL1 (BioGRID) [PMID 35831314]; RUVBL2 (BioGRID) [PMID 35831314]; SAFB (IntAct) [PMID 28877994]; SART1 (BioGRID) [PMID 35831314]; SART3 (BioGRID) [PMID 24984263]; SCO1 (IntAct/BioGRID) [PMID 26496610]; SDC4 (IntAct) [PMID 28877994]; SDHAF3 (BioGRID) [PMID 32877691]; SDHB (BioGRID) [PMID 32877691]; SEC13 (IntAct) [PMID 28877994]; SEC23A (IntAct/BioGRID) [PMID 22939629, 28877994]; SEC23B (IntAct) [PMID 28877994]; SEC24C (IntAct) [PMID 28877994]; SEH1L (IntAct) [PMID 28877994]; SEMA7A (IntAct) [PMID 28877994]; SEPHS1 (IntAct) [PMID 28877994]; SEPTIN2 (IntAct) [PMID 28877994]; SEPTIN7 (IntAct) [PMID 28877994]; SERPINH1 (IntAct) [PMID 28877994]; SET (IntAct) [PMID 28877994]; SETD1A (IntAct) [PMID 28877994]; SF1 (IntAct) [PMID 28877994]; SF3B3 (IntAct) [PMID 24502978]; SFPQ (IntAct) [PMID 28877994].
LRPPRC interacts with SFXN1 (BioGRID) [PMID 34079125]; SGF29 (IntAct) [PMID 28877994]; SGTA (IntAct) [PMID 28877994]; SH3GL1 (IntAct) [PMID 28877994]; SH3KBP1 (IntAct) [PMID 28877994]; SHKBP1 (IntAct) [PMID 28877994]; SHMT2 (BioGRID) [PMID 22658674, 31536960, 32877691]; SIPA1L3 (IntAct) [PMID 28877994]; SIRT1 (IntAct/BioGRID) [PMID 26496610]; SIRT4 (IntAct) [PMID 25525879]; SIRT7 (BioGRID) [PMID 22586326]; SKOR1 (IntAct) [PMID 24502978]; SKP1 (BioGRID/HPRD) [PMID 14743216, 35831314]; SLBP (IntAct) [PMID 28877994]; SLC16A11 (IntAct) [PMID 28666119]; SLC25A1 (BioGRID) [PMID 27684187]; SLC25A12 (BioGRID) [PMID 32877691]; SLC25A5 (IntAct) [PMID 24502978]; SLC30A9 (BioGRID/HPRD) [PMID 11827465, 32877691]; SLC4A1AP (BioGRID) [PMID 35831314]; SLIRP (IntAct/BioGRID) [PMID 22045337, 26496610, 28892042, 32877691, 33961781]; SLK (BioGRID) [PMID 35831314]; SMC2 (BioGRID) [PMID 35831314]; SMC4 (BioGRID) [PMID 35831314]; SMN1 (IntAct) [PMID 28877994].
LRPPRC interacts with SMN2 (IntAct) [PMID 28877994]; SMTN (IntAct) [PMID 28877994]; SMURF1 (BioGRID) [PMID 23184937]; SND1 (BioGRID) [PMID 31536960]; SNRNP70 (IntAct) [PMID 28877994]; SNRPD2 (BioGRID) [PMID 35831314]; SNW1 (IntAct) [PMID 28877994]; SNX9 (IntAct) [PMID 28877994]; SON (BioGRID) [PMID 35831314]; SORBS1 (IntAct) [PMID 28877994]; SORBS2 (IntAct) [PMID 28877994]; SPAG9 (BioGRID) [PMID 35831314]; SPC25 (IntAct/BioGRID) [PMID 26496610]; SPINT1 (IntAct) [PMID 28877994]; SPRTN (BioGRID) [PMID 23254330, 33567341]; SPTAN1 (IntAct) [PMID 28877994]; SPTBN1 (IntAct/BioGRID) [PMID 28877994, 35831314]; SQSTM1 (IntAct) [PMID 28877994]; SRC (IntAct) [PMID 28877994]; SRRM2 (IntAct) [PMID 28877994]; SRRT (IntAct) [PMID 28877994]; SSBP1 (BioGRID) [PMID 32877691]; SSR1 (IntAct) [PMID 28877994]; SSRP1 (IntAct) [PMID 15047060]; STAU1 (BioGRID) [PMID 23125841].
LRPPRC interacts with STIP1 (BioGRID) [PMID 33239621]; STK24 (IntAct/BioGRID) [PMID 26496610]; STOML2 (IntAct/BioGRID) [PMID 28877994, 32877691]; STON2 (IntAct) [PMID 28877994]; STRAP (BioGRID) [PMID 35831314]; STYX (BioGRID) [PMID 28675297]; SUCLA2 (BioGRID) [PMID 32877691]; SUPV3L1 (BioGRID) [PMID 32877691]; SURF1 (BioGRID) [PMID 32877691]; TACO1 (BioGRID) [PMID 32877691]; TBCD (BioGRID) [PMID 35831314]; TBRG4 (BioGRID) [PMID 32877691]; TCERG1 (BioGRID) [PMID 15456888]; TEFM (BioGRID) [PMID 32877691]; TEX101 (IntAct/BioGRID) [PMID 30097533]; TFAM (BioGRID) [PMID 32877691]; TFB1M (IntAct) [PMID 28892042]; TFE3 (IntAct) [PMID 17353931]; TGM2 (BioGRID) [PMID 35831314]; THEM4 (BioGRID) [PMID 32877691]; THNSL1 (BioGRID) [PMID 32877691]; TIFAB (IntAct) [PMID 32101751]; TIMM29 (BioGRID) [PMID 32877691]; TIMM44 (BioGRID) [PMID 32877691]; TIMMDC1 (IntAct/BioGRID) [PMID 26496610].
LRPPRC interacts with TMEM41B (BioGRID) [PMID 30352685]; TMEM70 (BioGRID) [PMID 32877691]; TMF1 (IntAct) [PMID 24502978]; TMPO (BioGRID) [PMID 28902428]; TNFRSF10D (IntAct/BioGRID) [PMID 17353931]; TNKS1BP1 (BioGRID) [PMID 35831314]; TNPO1 (IntAct) [PMID 15047060]; TOMM40 (BioGRID) [PMID 31536960]; TP53 (BioGRID) [PMID 20308539, 23443559]; TP73 (BioGRID) [PMID 20308539]; TPM3 (BioGRID) [PMID 35831314]; TPP1 (BioGRID) [PMID 31536960]; TPTE (BioGRID) [PMID 28675297]; TPTE2 (BioGRID) [PMID 28675297]; TRAF6 (IntAct) [PMID 17353931]; TRAP1 (BioGRID) [PMID 34079125]; TRIM25 (BioGRID) [PMID 29117863]; TRIM33 (BioGRID) [PMID 35831314]; TRIM5 (BioGRID) [PMID 35545034]; TRIM50 (BioGRID) [PMID 28431233]; TRIM67 (BioGRID) [PMID 36215168]; TRIP12 (BioGRID) [PMID 35831314]; TRMT10C (BioGRID) [PMID 32877691]; TRMT2B (BioGRID) [PMID 32877691]; TRMT5 (BioGRID) [PMID 32877691].
LRPPRC interacts with TRMT61B (IntAct/BioGRID) [PMID 29568061, 32877691]; TRUB2 (BioGRID) [PMID 32877691]; TSFM (BioGRID) [PMID 32877691]; TUBA1A (IntAct) [PMID 15047060]; TUBB (IntAct) [PMID 15047060]; TUFM (BioGRID) [PMID 32877691]; TWNK (BioGRID) [PMID 32877691]; U2AF2 (BioGRID) [PMID 35831314]; UBB (IntAct) [PMID 15047060]; UBE2M (BioGRID) [PMID 28581483]; UBQLN2 (BioGRID) [PMID 30442662]; UFL1 (BioGRID) [PMID 32807901]; UNC93B1 (IntAct/BioGRID) [PMID 30833792]; UQCC1 (BioGRID) [PMID 32877691]; UQCRC1 (BioGRID) [PMID 31536960]; UQCRC2 (BioGRID) [PMID 31536960]; UQCRH (BioGRID) [PMID 31536960]; USP15 (BioGRID) [PMID 35831314]; USP19 (IntAct/BioGRID) [PMID 19615732]; USP49 (IntAct/BioGRID) [PMID 19615732]; UXT (BioGRID/HPRD) [PMID 11827465]; VAMP5 (IntAct/BioGRID) [PMID 30833792]; VARS2 (BioGRID) [PMID 32877691]; VCAM1 (IntAct/BioGRID) [PMID 19738201, 22623428]; VCP (BioGRID) [PMID 31536960].
LRPPRC interacts with VDAC1 (IntAct) [PMID 15047060]; VDAC2 (IntAct/BioGRID) [PMID 15047060, 31536960]; VDAC3 (IntAct/BioGRID) [PMID 15047060, 31536960]; VIM (IntAct) [PMID 15047060]; VIRMA (BioGRID) [PMID 29507755]; VTA1 (BioGRID) [PMID 35831314]; VWA8 (BioGRID) [PMID 32877691]; WAPL (BioGRID) [PMID 31010829, 35831314]; WAS (IntAct/BioGRID) [PMID 26496610]; WDR5 (BioGRID) [PMID 33022573, 35831314]; WDR76 (BioGRID) [PMID 27248496, 31353912]; WRAP73 (IntAct/BioGRID) [PMID 17353931]; WTAP (IntAct/BioGRID) [PMID 29507755]; XRCC6 (BioGRID) [PMID 31536960]; YARS2 (IntAct/BioGRID) [PMID 28892042, 32877691]; YBX1 (IntAct) [PMID 15047060, 28892042]; YWHAQ (BioGRID) [PMID 35831314]; YWHAZ (IntAct/BioGRID) [PMID 15161933, 36931259]; ZC3H14 (IntAct/BioGRID) [PMID 26496610]; ZFP36L1 (IntAct) [PMID 36931259]; ZFP36L2 (BioGRID) [PMID 29449217]; ZFR (BioGRID) [PMID 32877691]; ZNF330 (BioGRID) [PMID 34079125]; ZNF746 (BioGRID) [PMID 25315684]; ZRANB1 (BioGRID) [PMID 33853758, 35944360].
LRPPRC is in a complex with CHUK (CORUM) [PMID 14743216]; CUL1 (CORUM) [PMID 14743216]; FBXW11 (CORUM) [PMID 14743216]; IKBKB (CORUM) [PMID 14743216]; IKBKG (CORUM) [PMID 14743216]; IQGAP2 (CORUM) [PMID 14743216]; KPNA2 (CORUM) [PMID 14743216]; MCC (CORUM) [PMID 14743216]; MTIF2 (CORUM) [PMID 14743216]; NFKB1 (CORUM) [PMID 14743216]; NFKB2 (CORUM) [PMID 14743216]; NFKBIB (CORUM) [PMID 14743216]; PDCD2 (CORUM) [PMID 14743216]; POLR1A (CORUM) [PMID 14743216]; POLR1B (CORUM) [PMID 14743216]; POLR1D (CORUM) [PMID 14743216]; POLR1E (CORUM) [PMID 14743216]; POLR1G (CORUM) [PMID 14743216]; POLR2H (CORUM) [PMID 14743216]; POLR2L (CORUM) [PMID 14743216]; RASAL2 (CORUM) [PMID 14743216]; REL (CORUM) [PMID 14743216]; RELA (CORUM) [PMID 14743216]; SKP1 (CORUM) [PMID 14743216].